Organism: Mus musculus
Source: Gene Ontology annotations
Aspect: biological process
Evidence codes: IBA biological aspect of ancestor; IEA electronic annotation; IGI genetic interaction; IMP mutant phenotype; ISO sequence orthology; ISS sequence or structural similarity

Genes annotated directly (16):
- Brca1 (breast cancer 1, early onset): involved in, IEA; ISO
- Cdk12 (cyclin dependent kinase 12): involved in, IEA; ISO
- Cnot1 (CCR4-NOT transcription complex, subunit 1): involved in, ISS; IEA; ISO
- Cnot2 (CCR4-NOT transcription complex, subunit 2): involved in, ISS; IEA; ISO
- Cnot3 (CCR4-NOT transcription complex, subunit 3): involved in, ISS
- Cnot9 (CCR4-NOT transcription complex, subunit 9): involved in, ISS; IEA; ISO
- Cyp7b1 (cytochrome P450, family 7, subfamily b, polypeptide 1): acts upstream of or within, IMP (negatively regulates estrogen receptor signaling pathway) PMID:12370428
- Isl1 (ISL1 transcription factor, LIM/homeodomain): involved in, ISO; IEA
- Kank2 (KN motif and ankyrin repeat domains 2): involved in, ISS; IBA; IEA; ISO
- Lbh (limb-bud and heart): involved in, IMP PMID:25655704
- Phb2 (prohibitin 2): acts upstream of or within, IMP (negatively regulates estrogen receptor signaling pathway) PMID:17065319; IGI with Skp2 PMID:17785450
- Strn3 (striatin, calmodulin binding protein 3): involved in, IBA; ISO
- Trp63 (transformation related protein 63): involved in, IMP PMID:25655704
- Vps11 (VPS11, CORVET/HOPS core subunit): involved in, ISO
- Vps18 (VPS18 CORVET/HOPS core subunit): involved in, IEA; ISO
- Zfp366 (zinc finger protein 366): involved in, IBA; IEA; ISO

GO term: negative regulation of intracellular estrogen receptor signaling pathway
Any process that stops, prevents, or reduces the frequency, rate or extent of the activity of an intracellular estrogen receptor signaling pathway.
Identifier: GO:0033147
Synonyms: negative regulation of estrogen receptor signalling pathway
Parent terms: is a negative regulation of intracellular steroid hormone receptor signaling pathway; is a regulation of intracellular estrogen receptor signaling pathway
Regulates: negatively regulates estrogen receptor signaling pathway
